# mir-7

Organism: Homo sapiens
Source: miEAA, miRBase Family precursor

microRNAs (3):
hsa-mir-7-2 hsa-mir-7-3 hsa-mir-7-1
